# mechanical

Organism: Homo sapiens
Source: Harmonizome dataset GeneRIF Biological Term Annotations
Set type: biological term
Association: gene-biological term associations from literature-supported statements describing functions of genes
Measurement: association by literature curation

Genes (253):
ACAN, ACE, ACTA2, ACTN1, ADORA2B, ADRB1, ADRB2, AGER, AGPAT2, AGTR1, AKT1, ALCAM, ALPL, ANGPTL2, APLN, APP, ARRB2, ATF3, ATOX1, ATP2A1, ATP2A2, ATR, AURKB, BCAR1, BCHE,
BDKRB2, BECN1, BGLAP, BMP2, BMP7, BSCL2, CAMK2D, CCL2, CCL7, CCN1, CCN2, CD47, CDH5, CFL1, CHI3L1, CMA1, COL17A1, COL1A1, COL1A2, COL2A1, COL3A1, COL5A1, COL9A2, COMP, CRP,
CRYGD, CSF2, CTNNB1, CTSB, CTSL, CUL5, CXCL10, CXCL8, CYP24A1, CYP2C9, CYP4F2, DCN, DDR2, DEFA5, DES, DMD, DSG1, DYSF, EDN1, EFNA1, EGFR, EIF2A, ELAVL1, ELN, EPB41,
EPHA2, ERBB2, ESR1, ESR2, FABP3, FCN1, FGF16, FGF18, FGFR2, FGG, FHL2, FHL3, FLNA, FN1, FNDC1, FOXO3, FRS2, FURIN, FYN, GJA1, GP1BA, GRK2, GSTP1, HMGB1, HMOX1,
HRAS, IAPP, ICAM1, IER3, IFNG, IGF1, IL13, IL1B, IL32, IL4, IL6, IL6R, ILK, ITGA1, ITGA2, ITGA4, ITGA5, ITGA7, ITGAL, ITGAV, ITGB1, ITGB2, ITGB3, ITGB5, ITGB7,
IVL, JUN, JUP, KCNK4, KDR, KIT, KLK7, KRT14, KRT16, KRT18, KRT5, KRT6A, LAMA3, LEP, LEPR, LMNA, LPP, LRP5, LTBP1, MAP2K6, MAPK1, MAPK14, MAPK3, MAPK8, MAPK8IP1,
MAPK8IP3, MAPT, MET, MIR137, MIR146A, MIR155, MMP1, MMP13, MMP14, MMP2, MMP3, MMP8, MMP9, MTOR, MUC5AC, MYH10, MYH9, MYLK, MYO1A, NAMPT, NGF, NOS3, NPPB, NRG1, NT5E,
NTRK2, PALLD, PAWR, PIEZO2, PIGF, PIK3CG, PKD1, PLAT, POLL, PRDX1, PTGIS, PTGS2, PTH, PTH1R, PTK2, PTN, PTX3, PXN, RAC1, REST, RHOA, RNF213, ROCK1, RTN4, RUNX2,
S100A12, SCN11A, SDC4, SELP, SFTPB, SGK1, SIRT1, SMAD3, SOCS1, SOST, SOX9, SP7, SPARC, SPP1, SRC, SSPN, STAT3, STC1, SYT1, TAC1, TCAP, TGFB1, TGFB3, TGM2, THBD,
THY1, TIAM1, TIMP2, TLN1, TNC, TNF, TNFRSF1A, TNFSF11, TNNI3, TNNT2, TRPA1, TRPC6, TRPV2, TRPV4, TTN, UBC, VASP, VCL, VDR, VEGFA, VIM, VKORC1, WNT3A, WWTR1, XYLT1,
YAP1, YY1AP1, ZYX
